Disease: neuronal ceroid lipofuscinosis 6B
Species: Rattus norvegicus
Database: Alliance of Genome Resources disease annotations
Description: A neuronal ceroid lipofuscinosis that is characterized by adult-onset of progressive myoclonus epilepsy, ataxia, loss of motor function, dysarthria, progressive dementia, and progressive cerebral and cerebellar atrophy on brain imaging and has material basis in homozygous or compound heterozygous mutation in the CLN6 gene on chromosome 15q23.
Identifier: DOID:0110730
Synonyms: CEROID LIPOFUSCINOSIS, NEURONAL, 6B (KUFS TYPE); CLN4A; CLN6B; neuronal ceroid lipofuscinosis 4A; neuronal ceroid lipofuscinosis 4A (Kufs type), autosomal recessive; neuronal ceroid lipofuscinosis 4A, autosomal recessive
Parent terms: is a autosomal recessive disease; is a neuronal ceroid lipofuscinosis
Evidence codes: IEA electronic annotation

Associated genes (1):
- Cln6 (CLN6, transmembrane ER protein): implicated via orthology, IEA based on CLN6 (Hsa)
